Organism: Xenopus laevis
Source: Gene Ontology annotations
Aspect: biological process
Evidence codes: ISS sequence or structural similarity

Genes annotated directly (1):
- slc32a1.S (solute carrier family 32 member 1 S homeolog): acts upstream of or within, ISS

GO term: glycine transport
The directed movement of glycine, aminoethanoic acid, into, out of or within a cell, or between cells, by means of some agent such as a transporter or pore.
Identifier: GO:0015816
Parent terms: is a neutral amino acid transport; is a carboxylic acid transport; is a nitrogen compound transport
